Relations of Homo sapiens ATP2B1 in curated interaction databases, through Pathway Commons

ATP2B1 interacts with ACSL3 (BioGRID) [PMID 35271311]; ADAM12 (IntAct/BioGRID) [PMID 30021884]; AFDN (BioGRID) [PMID 34079125]; AKAP1 (BioGRID) [PMID 34079125]; ANK3 (BioGRID) [PMID 34079125]; APBB1 (IntAct) [PMID 24284412]; ARF6 (BioGRID) [PMID 34079125]; ATL3 (IntAct/BioGRID) [PMID 26496610]; ATP1A1 (BioGRID) [PMID 26344197]; ATP2A1 (BioGRID) [PMID 34079125]; ATP2B3 (BioGRID) [PMID 35271311]; B3GAT1 (BioGRID) [PMID 34079125]; BCAP31 (BioGRID) [PMID 34079125]; BCR (IntAct) [PMID 15494376]; BET1 (IntAct/BioGRID) [PMID 29568061]; BIRC3 (BioGRID) [PMID 30948266]; BSG (BioGRID) [PMID 33961781, 35271311]; C11orf52 (BioGRID) [PMID 34079125]; C17orf78 (BioGRID) [PMID 33961781]; CALM1 (BioGRID/HPRD) [PMID 1332771, 18201104, 33961781, 35271311]; CALM2 (BioGRID/HPRD) [PMID 1332771, 18201104, 33961781, 35271311]; CALM3 (BioGRID/HPRD) [PMID 1332771, 18201104, 33961781, 35271311]; CANX (IntAct/BioGRID) [PMID 26344197, 29568061]; CAV1 (BioGRID) [PMID 34079125]; CCDC8 (BioGRID) [PMID 24711643].
ATP2B1 interacts with CCND1 (IntAct/BioGRID) [PMID 26496610]; CCNF (BioGRID) [PMID 36114006]; CCR2 (IntAct/BioGRID) [PMID 28298427]; CD27 (BioGRID) [PMID 33961781]; CD81 (IntAct) [PMID 32900848]; CD9 (IntAct) [PMID 26686862]; CDC42 (BioGRID) [PMID 31871319]; CDH1 (BioGRID) [PMID 25468996]; CENPO (IntAct/BioGRID) [PMID 26496610]; CFTR (IntAct/BioGRID) [PMID 26618866, 36012204]; CKAP4 (BioGRID) [PMID 34079125]; CLDN4 (BioGRID) [PMID 36237976]; CLEC2D (BioGRID) [PMID 33961781]; CLGN (BioGRID) [PMID 26344197]; CNR2 (IntAct/BioGRID) [PMID 31616248]; CSNK2A1 (IntAct/BioGRID) [PMID 22113938]; CTDSPL (IntAct/BioGRID) [PMID 27880917]; CXADR (BioGRID) [PMID 34079125]; CYP2C9 (BioGRID) [PMID 34079125]; DERL1 (BioGRID) [PMID 34079125]; DHFR2 (BioGRID) [PMID 34079125]; DIRAS3 (BioGRID) [PMID 34079125]; DNAJC16 (BioGRID) [PMID 33957083]; DNAJC5 (BioGRID) [PMID 33957083]; DUSP2 (BioGRID) [PMID 28675297].
ATP2B1 interacts with DUSP6 (BioGRID) [PMID 28675297]; DUSP7 (BioGRID) [PMID 28675297]; EBAG9 (BioGRID) [PMID 34079125]; EGFR (BioGRID) [PMID 24797263]; ELOVL5 (BioGRID) [PMID 34079125]; EMC1 (BioGRID) [PMID 27342126]; EMC2 (BioGRID) [PMID 27342126]; EMD (BioGRID) [PMID 34079125]; ENTPD7 (BioGRID) [PMID 33961781]; EPB41L4A (BioGRID) [PMID 34079125]; ERBIN (BioGRID) [PMID 15123239]; ERGIC1 (BioGRID) [PMID 34079125]; ERGIC2 (BioGRID) [PMID 34079125]; ESR2 (BioGRID) [PMID 29509190]; ETS1 (IntAct/BioGRID) [PMID 25609649]; EZR (BioGRID) [PMID 34079125]; F2RL1 (IntAct/BioGRID) [PMID 28298427]; FAM174A (BioGRID) [PMID 33961781]; FBXO32 (BioGRID) [PMID 33462405]; FGFR1 (IntAct/BioGRID) [PMID 35384245]; FGFR3 (IntAct/BioGRID) [PMID 35384245]; FLOT1 (BioGRID) [PMID 34079125]; FLT3 (IntAct/BioGRID) [PMID 35384245]; FPR2 (BioGRID) [PMID 33961781]; FZD7 (BioGRID) [PMID 33961781].
ATP2B1 interacts with FZR1 (BioGRID) [PMID 33306668]; GJA1 (BioGRID) [PMID 34079125]; GJD3 (BioGRID) [PMID 34079125]; GNB2 (BioGRID) [PMID 26344197]; GPR173 (BioGRID) [PMID 33961781]; GPR182 (BioGRID) [PMID 33961781]; H1-2 (IntAct/BioGRID) [PMID 30021884]; H1-5 (IntAct/BioGRID) [PMID 30021884]; H2AC4 (IntAct/BioGRID) [PMID 30021884]; H2AC8 (IntAct/BioGRID) [PMID 30021884]; HACD1 (IntAct/BioGRID) [PMID 28330616]; HACD3 (BioGRID) [PMID 25036637]; HADHB (BioGRID) [PMID 31536960]; HM13 (BioGRID) [PMID 26344197]; HNRNPH1 (BioGRID) [PMID 26760575]; HNRNPL (BioGRID) [PMID 28611215]; HRAS (BioGRID) [PMID 30442766, 30639242]; HSD17B11 (BioGRID) [PMID 34079125]; HSD17B6 (IntAct/BioGRID) [PMID 26186194, 28514442, 33961781]; HSD3B7 (BioGRID) [PMID 34079125]; HULC (BioGRID) [PMID 32572027]; IDH3A (BioGRID) [PMID 26344197]; ISG15 (BioGRID) [PMID 33024031]; KCNJ2 (IntAct) [PMID 32541000]; KCNK3 (IntAct) [PMID 36012204].
ATP2B1 interacts with KIF14 (BioGRID) [PMID 31586073]; KRAS (IntAct/BioGRID) [PMID 30194290, 30442766, 30639242, 34079125]; LAMP1 (IntAct/BioGRID) [PMID 29568061, 34079125]; LAMP2 (BioGRID) [PMID 34079125]; LAMP3 (BioGRID) [PMID 34079125]; LAMTOR1 (BioGRID) [PMID 34079125]; LCK (BioGRID) [PMID 34079125]; LGALS9 (BioGRID) [PMID 33961781]; LGALS9C (BioGRID) [PMID 33961781]; LGR4 (BioGRID) [PMID 24639526]; LILRB4 (BioGRID) [PMID 33961781]; LMAN1 (BioGRID) [PMID 34079125]; LRRC59 (BioGRID) [PMID 34079125]; LYN (BioGRID) [PMID 34079125]; MAD2L2 (IntAct/BioGRID) [PMID 29656893]; MAPT (IntAct) [PMID 35063084]; MARCKS (BioGRID) [PMID 34079125]; MKRN2 (BioGRID) [PMID 32460013]; MOB2 (BioGRID) [PMID 37536630]; MOB3A (BioGRID) [PMID 37536630]; MOB3B (BioGRID) [PMID 37536630]; MYC (BioGRID) [PMID 29467282]; NIPAL1 (BioGRID) [PMID 33961781]; NPHP1 (IntAct/BioGRID) [PMID 26638075]; NPTN (BioGRID) [PMID 33961781, 35271311].
ATP2B1 interacts with NR3C1 (BioGRID) [PMID 31182584]; NRAS (IntAct/BioGRID) [PMID 30194290, 30442766, 30639242]; NTRK1 (IntAct/BioGRID) [PMID 25921289, 35384245]; NTRK2 (IntAct/BioGRID) [PMID 35384245]; OCLN (BioGRID) [PMID 34079125]; OPALIN (BioGRID) [PMID 33961781]; P2RY2 (BioGRID) [PMID 33961781]; P2RY6 (IntAct/BioGRID) [PMID 30833792]; P2RY8 (BioGRID) [PMID 33961781]; PANX1 (BioGRID) [PMID 34079125]; PARD3 (BioGRID) [PMID 34079125]; PEX3 (BioGRID) [PMID 34079125]; PHB1 (BioGRID) [PMID 27025967]; PKHD1 (BioGRID) [PMID 34079125]; PLEKHA4 (BioGRID) [PMID 31091453]; PMAIP1 (BioGRID) [PMID 32913203]; PNPLA4 (BioGRID) [PMID 33961781]; PRKAB2 (IntAct) [PMID 24625528]; PRKACA (HPRD) [PMID 2548572]; PRKCA (HPRD) [PMID 1827443]; PRKN (BioGRID) [PMID 24244333]; PRNP (IntAct/BioGRID) [PMID 29791485]; PTPN3 (BioGRID) [PMID 28675297]; PTPRH (BioGRID) [PMID 28675297]; PTPRN2 (BioGRID) [PMID 28675297].
ATP2B1 interacts with PXMP2 (BioGRID) [PMID 34079125]; RAB11A (BioGRID) [PMID 34079125]; RAB2A (BioGRID) [PMID 34079125]; RAB35 (BioGRID) [PMID 34079125]; RAB3B (BioGRID) [PMID 34079125]; RAB4A (BioGRID) [PMID 34079125]; RAB5A (BioGRID) [PMID 34079125]; RAB5C (BioGRID) [PMID 34079125]; RAB7A (IntAct/BioGRID) [PMID 26496610]; RAB9A (BioGRID) [PMID 34079125]; RAC1 (BioGRID) [PMID 31871319]; RAC2 (BioGRID) [PMID 31871319]; RAC3 (BioGRID) [PMID 31871319]; REEP5 (BioGRID) [PMID 34079125]; RHOA (BioGRID) [PMID 31871319]; RHOB (BioGRID) [PMID 31871319, 34079125]; RHOC (BioGRID) [PMID 31871319]; RHOD (BioGRID) [PMID 31871319]; RHOF (BioGRID) [PMID 31871319]; RHOG (BioGRID) [PMID 31871319]; RHOH (BioGRID) [PMID 31871319]; RHOJ (BioGRID) [PMID 31871319]; RHOQ (BioGRID) [PMID 31871319]; RHOU (BioGRID) [PMID 31871319]; RHOV (BioGRID) [PMID 31871319].
ATP2B1 interacts with RIGI (BioGRID) [PMID 32513696]; RND1 (BioGRID) [PMID 31871319]; RND2 (BioGRID) [PMID 31871319]; RND3 (BioGRID) [PMID 31871319]; RNF11 (BioGRID) [PMID 31985874]; RNF2 (BioGRID) [PMID 24457600]; RNF4 (BioGRID) [PMID 29180619]; RPGRIP1L (IntAct/BioGRID) [PMID 26638075]; RPN1 (BioGRID) [PMID 34079125]; RPN2 (BioGRID) [PMID 34079125]; S1PR4 (BioGRID) [PMID 33961781]; SCRIB (IntAct) [PMID 29144123, 30126976]; SDC3 (BioGRID) [PMID 28675297]; SEC61B (BioGRID) [PMID 32788342, 34079125]; SEC62 (BioGRID) [PMID 34079125]; SLC15A3 (IntAct/BioGRID) [PMID 30833792]; SLC16A11 (IntAct) [PMID 28666119]; SLC38A1 (IntAct) [PMID 25561175]; SNTA1 (BioGRID) [PMID 16735509]; SRPRA (IntAct/BioGRID) [PMID 26496610]; SSR1 (BioGRID) [PMID 34079125]; SSRP1 (BioGRID) [PMID 35271311]; STX4 (BioGRID) [PMID 34079125]; STX6 (BioGRID) [PMID 34079125]; STX7 (BioGRID) [PMID 34079125].
ATP2B1 interacts with SYNGR1 (BioGRID) [PMID 33961781]; TBC1D32 (BioGRID) [PMID 32060556]; TERF2 (BioGRID) [PMID 20811636]; TGOLN2 (IntAct/BioGRID) [PMID 29568061, 35696571]; TMEM17 (IntAct/BioGRID) [PMID 26638075]; TMEM63B (IntAct/BioGRID) [PMID 26496610]; TMT1A (BioGRID) [PMID 34079125]; TOMM40 (IntAct/BioGRID) [PMID 26496610]; TPST2 (BioGRID) [PMID 33961781]; TPTE (IntAct/BioGRID) [PMID 28330616, 28675297]; TRIM25 (BioGRID) [PMID 29117863]; TRIM67 (BioGRID) [PMID 36215168]; TRIM71 (BioGRID) [PMID 35271311]; TUBA1C (IntAct/BioGRID) [PMID 26496610]; TYRO3 (IntAct/BioGRID) [PMID 35384245]; UNC93B1 (IntAct/BioGRID) [PMID 30833792]; UNK (BioGRID) [PMID 25737280]; VDAC1 (BioGRID) [PMID 31536960]; VIRMA (BioGRID) [PMID 29507755]; YWHAE (IntAct) [PMID 18029012]; YWHAZ (IntAct/BioGRID) [PMID 36931259]; ZFPL1 (BioGRID) [PMID 34079125]; ZNF598 (BioGRID) [PMID 28685749]; ZRANB1 (BioGRID) [PMID 35944360].